Meier-Gorlin syndrome 4
Rattus norvegicus, Alliance of Genome Resources disease annotations

A Meier-Gorlin syndrome that has material basis in homozygous or compound heterozygous mutation in the CDT1 gene on chromosome 16q24.

Identifier: DOID:0080515
Synonyms: CDT1-RELATED CONDITION; MGORS4
Parent terms: is a autosomal recessive disease; is a Meier-Gorlin syndrome
Evidence codes: IEA electronic annotation

Associated genes (1):
- Cdt1 (chromatin licensing and DNA replication factor 1): implicated via orthology, IEA based on CDT1 (Hsa)
